# GO0051020 gtpase binding

Organism: Rattus norvegicus
Source: miEAA, miRWalk GO mature

microRNAs (5):
- rno-miR-335
- rno-miR-290
- rno-miR-145-5p
- rno-miR-212-3p
- rno-miR-132-3p
